FKBP5
Homo sapiens, miEAA, NPInter mature

microRNAs (61):
- hsa-miR-100-3p
- hsa-miR-1200
- hsa-miR-1208
- hsa-miR-122-3p
- hsa-miR-1270
- hsa-miR-1272
- hsa-miR-1275
- hsa-miR-1278
- hsa-miR-129-2-3p
- hsa-miR-139-3p
- hsa-miR-141-3p
- hsa-miR-142-3p
- hsa-miR-149-3p
- hsa-miR-15a-3p
- hsa-miR-19a-3p
- hsa-miR-19b-1-5p
- hsa-miR-19b-2-5p
- hsa-miR-200a-3p
- hsa-miR-2054
- hsa-miR-208a-3p
- hsa-miR-208b-3p
- hsa-miR-21-3p
- hsa-miR-2115-3p
- hsa-miR-26b-3p
- hsa-miR-27b-3p
- hsa-miR-29b-1-5p
- hsa-miR-29b-2-5p
- hsa-miR-3064-5p
- hsa-miR-30b-3p
- hsa-miR-3157-5p
- hsa-miR-3169
- hsa-miR-3180-3p
- hsa-miR-3184-5p
- hsa-miR-323a-3p
- hsa-miR-328-3p
- hsa-miR-376c-3p
- hsa-miR-423-3p
- hsa-miR-4272
- hsa-miR-4282
- hsa-miR-448
- hsa-miR-466
- hsa-miR-495-3p
- hsa-miR-499a-3p
- hsa-miR-548c-3p
- hsa-miR-5688
- hsa-miR-571
- hsa-miR-587
- hsa-miR-590-3p
- hsa-miR-620
- hsa-miR-625-3p
- hsa-miR-649
- hsa-miR-6504-5p
- hsa-miR-7-1-3p
- hsa-miR-7-2-3p
- hsa-miR-760
- hsa-miR-874-3p
- hsa-miR-877-3p
- hsa-miR-892b
- hsa-miR-93-3p
- hsa-miR-99a-3p
- hsa-miR-99b-3p
